# Chromosome UScaf3775

Organism: Sus scrofa
Source: miEAA, miRBase Chromosomes mature

microRNAs (2):
- ssc-miR-30b-3p
- ssc-miR-30b-5p
